Organism: Homo sapiens
Source: Harmonizome dataset HMDB Metabolites of Enzymes
Set type: metabolite
Association: protein-metabolite associations by manual literature curation
Measurement: association by literature curation

Genes (34):
DGAT1 APOA5 P4HB CPT2 LPL PNLIPRP2 CETP LIPA MOGAT1 APOC3 PNPLA4 MOGAT3 CD36 APOA4 CPT1B MOGAT2 LIPE APOE CPT1A SLC27A1 APOB PLB1 PNPLA3 LIPC LIPF
LIPG APOA1 DGAT2 MGLL MTTP CES1 PNLIP CEL PNLIPRP1

Gene set: TG(18:2(9Z,12Z)/20:3(5Z,8Z,11Z)/20:2n6)
Link: http://www.hmdb.ca/metabolites/HMDB52578
